Organism: Homo sapiens
Source: Gene Ontology annotations
Aspect: biological process
Evidence codes: IBA biological aspect of ancestor

Genes annotated directly (1):
- BAZ1A (bromodomain adjacent to zinc finger domain 1A): involved in, IBA

Further genes annotated to more specific terms (12):
- CDK2 (cyclin dependent kinase 2)
- DNMT3L (DNA methyltransferase 3 like)
- DYRK1A (dual specificity tyrosine phosphorylation regulated kinase 1A)
- ELANE (elastase, neutrophil expressed)
- ERI1 (exoribonuclease 1)
- ERI2 (ERI1 exoribonuclease family member 2)
- ERI3 (ERI1 exoribonuclease family member 3)
- KMT2A (lysine methyltransferase 2A)
- PADI4 (peptidyl arginine deiminase 4)
- PHF2 (PHD finger protein 2)
- PHF8 (PHD finger protein 8)
- TPR (translocated promoter region, nuclear basket protein)

GO term: regulation of heterochromatin formation
Any process that modulates the frequency, rate, extent or location of heterochromatin formation.
Identifier: GO:0031445
Synonyms: regulation of heterochromatin assembly
Parent terms: is a regulation of gene expression; is a regulation of heterochromatin organization
Regulates: regulates heterochromatin formation
Child terms with annotated genes: regulation of regulatory ncRNA-mediated heterochromatin formation (3); negative regulation of heterochromatin formation (10); positive regulation of heterochromatin formation (2); regulation of rDNA heterochromatin formation (2)
